Relations of Homo sapiens MRC1 in curated interaction databases, through Pathway Commons

MRC1 interacts with ATP4A (BioGRID) [PMID 17255364]; CHEK2 (HPRD) [PMID 11715017]; HNRNPCL2 (IntAct/BioGRID) [PMID 30021884]; HSPA5 (IntAct/BioGRID) [PMID 30021884].